Organism: Macaca mulatta
Source: Gene Ontology annotations
Aspect: biological process
Evidence codes: IEA electronic annotation

Genes annotated directly: involved in, IEA (7):
NUP62 KIF20B RAB11A EXOC7 ARF6 RAB11FIP3 ECT2

GO term: positive regulation of mitotic cytokinetic process
Any process that activates or increases the frequency, rate or extent of mitotic cytokinetic process.
Identifier: GO:1903438
Synonyms: up regulation of mitotic cytokinetic process; up-regulation of mitotic cytokinetic process; upregulation of mitotic cytokinetic process
Parent terms: is a regulation of mitotic cytokinetic process; is a positive regulation of mitotic cytokinesis
Regulates: positively regulates mitotic cytokinetic process
